Organism: Caenorhabditis elegans
Source: Gene Ontology annotations
Aspect: biological process
Evidence codes: IBA biological aspect of ancestor; IEA electronic annotation

Genes annotated directly (1):
- F25B5.6 (Putative folylpolyglutamate synthase): involved in, IBA; IEA

GO term: tetrahydrofolylpolyglutamate biosynthetic process
The chemical reactions and pathways resulting in the formation of tetrahydrofolylpolyglutamate, a folate derivative comprising tetrahydrofolate attached to a chain of glutamate residues.
Identifier: GO:0046901
Synonyms: tetrahydrofolate polyglutamylation; tetrahydrofolyl-[Glu](n) biosynthesis; tetrahydrofolyl-[Glu](n) biosynthetic process; tetrahydrofolylpolyglutamate anabolism; tetrahydrofolylpolyglutamate biosynthesis; tetrahydrofolylpolyglutamate formation
Parent terms: is a folic acid-containing compound biosynthetic process; is a tetrahydrofolylpolyglutamate metabolic process
